Organism: Nakaseomyces glabratus CBS 138
Source: Gene Ontology annotations
Aspect: cellular component
Evidence codes: IEA electronic annotation

Genes annotated directly (1):
- CAGL0C04257g: part of, IEA

Further genes annotated to more specific terms (1):
CAGL0I03894g

GO term: polyprenyl diphosphate synthase complex
A complex that possesses polyprenyl diphosphate synthase activity involved in the synthesis of the isoprenoid chain of ubiquinone whose length varies between organisms.
Identifier: GO:0032476
Parent terms: is a transferase complex
Child terms with annotated genes: dehydrodolichyl diphosphate synthase complex (1)
